Organism: Rattus norvegicus
Source: Reactome, Enrichment Map gene sets
Note: members projected from human orthologs

Genes (53):
Phc3, Hdac1, Ranbp2, Rae1, Nup133, Nup188, Ring1, Nup42, Rnf2, Nup62, Sec13, Bmi1, Pcgf2, Cbx4, Nup205, Aaas, Nup37, H4c1, Sumo3, Ndc1, Nup155, Nup88, Nup50, Nup214, Cbx8,
Nup98, Nup210, Nup54, Scml2, Suz12, Hdac2, Sumo1, Pias1, Nup160, Sumo2, Phc1, Cbx2, Satb2, Pom121, Nup58, Phc2, Ube2i, Nup85, Nup43, Tpr, Satb1, Nup35, Nup107, Nup153, L3mbtl2,
Nup93, Pias2, Hdac4

Pathway: SUMOylation of chromatin organization proteins
Identifier: R-RNO-4551638.1
